regulation of flocculation
Saccharomyces cerevisiae S288C, Gene Ontology annotations

Any process that modulates the rate, frequency or extent of the non-sexual aggregation of single-celled organisms.

Identifier: GO:0060256
Parent terms: is a regulation of cell-cell adhesion
Regulates: regulates flocculation
Child terms with annotated genes: negative regulation of flocculation (1); positive regulation of flocculation (2)
Aspect: biological process
Evidence codes: IMP mutant phenotype

Genes annotated directly (2):
- RLM1 (Rlm1p): involved in, IMP PMID:31441971
- SLT2 (mitogen-activated serine/threonine-protein kinase SLT2): involved in, IMP PMID:31441971

Further genes annotated to more specific terms (3):
- FLO8 (pseudo)
- MSS11 (Mss11p)
- SEN1 (DNA/RNA helicase SEN1)
